cGMP effects
Homo sapiens, Harmonizome dataset Reactome Pathways 2014

Link: http://www.reactome.org/PathwayBrowser/#/R-HSA-418457
Set type: pathway

Genes (18):
KCNMB3, PDE10A, KCNMB1, PDE2A, PDE3B, KCNMB2, PDE1B, IRAG1, PDE9A, PDE1A, PDE3A, PRKG1, PDE11A, KCNMB4, PDE5A, ITPR1, KCNMA1, PRKG2
